# PRKX (protein kinase cAMP-dependent X-linked catalytic subunit)

Organism: Homo sapiens
Source: PTMsigDB
Category: kinase substrate sites from in vitro kinase-to-phosphosite screens

Substrates and sites (62):
- ACLY (ATP citrate lyase): S656
- ADAM22 (ADAM metallopeptidase domain 22): S798
- ADGRG1 (adhesion G protein-coupled receptor G1): S26
- ALDOC (aldolase, fructose-bisphosphate C): S45
- ARID1A (AT-rich interaction domain 1A): S1182
- ATP6V1G1 (ATPase H+ transporting V1 subunit G1): S68
- BRAF (B-Raf proto-oncogene, serine/threonine kinase): S446
- C2CD5 (C2 calcium dependent domain containing 5): S864
- CDK12 (cyclin dependent kinase 12): S1053
- CHERP (calcium homeostasis endoplasmic reticulum protein): S904
- CHORDC1 (cysteine and histidine rich domain containing 1): S200
- COPE (coat protein complex I subunit epsilon): S99
- DIDO1 (death inducer-obliterator 1): S1456
- DIP2B (DIP2 acetate--CoA ligase B (putative)): S203
- DOCK7 (dedicator of cytokinesis 7): S182
- ETFA (electron transfer flavoprotein subunit alpha): S123
- FEN1 (flap structure-specific endonuclease 1): S271
- GANAB (glucosidase II alpha subunit): S916
- GTF3C1 (general transcription factor IIIC subunit 1): S1865
- HPS5 (HPS5 biogenesis of lysosomal organelles complex 2 subunit 2): S347
- HSP90AB1 (heat shock protein 90 alpha family class B member 1): S718; S452
- IRF2BP2 (interferon regulatory factor 2 binding protein 2): S455; S457
- KLC2 (kinesin light chain 2): S351
- LRFN4 (leucine rich repeat and fibronectin type III domain containing 4): S585
- MACF1 (microtubule actin crosslinking factor 1): S5880; S2362
- MAP3K20 (mitogen-activated protein kinase kinase kinase 20): S685
- MAP3K7 (mitogen-activated protein kinase kinase kinase 7): S412
- MARK3 (microtubule affinity regulating kinase 3): S42
- MCM2 (minichromosome maintenance complex component 2): S229
- METTL1 (methyltransferase 1, tRNA methylguanosine): S27
- METTL13 (methyltransferase 13, eEF1A N-terminus and K55): S181
- MKI67 (marker of proliferation Ki-67): S648
- NCK1 (NCK adaptor protein 1): S85
- NDRG1 (N-myc downstream regulated 1): S251
- NDRG3 (NDRG family member 3): S244
- NHSL3 (NHS like 3): S161
- NUFIP2 (nuclear FMR1 interacting protein 2): S655
- OFD1 (OFD1 centriole and centriolar satellite protein): S859
- PARD3 (par-3 family cell polarity regulator): S715
- PCNT (pericentrin): S1696
- PDAP1 (PDGFA associated protein 1): S60
- PDE3A (phosphodiesterase 3A): S292
- PLCG1 (phospholipase C gamma 1): S1233
- PLEC (plectin): S4249
- PTGES3 (prostaglandin E synthase 3): S113
- PUM1 (pumilio RNA binding family member 1): S683
- RBM14 (RNA binding motif protein 14): S618
- RELCH (RAB11 binding and LisH domain, coiled-coil and HEAT repeat containing): S180
- RPS4X (ribosomal protein S4 X-linked): S204
- SEC13 (SEC13 homolog, nuclear pore and COPII component): S184
- SERBP1 (SERPINE1 mRNA binding protein 1): S202
- SLK (STE20 like kinase): S340
- SNX3 (sorting nexin 3): S72
- SQSTM1 (sequestosome 1): S24
- SRRM2 (serine/arginine repetitive matrix 2): S1539
- SRSF10 (serine and arginine rich splicing factor 10): S133
- SRSF6 (serine and arginine rich splicing factor 6): S303; S297
- USP8 (ubiquitin specific peptidase 8): S718; S719
- YAP1 (Yes1 associated transcriptional regulator): S109
- ZC3H13 (zinc finger CCCH-type containing 13): S238
- ZFC3H1 (zinc finger C3H1-type containing): S42
- ZRANB2 (zinc finger RANBP2-type containing 2): S310
